Organism: Rattus norvegicus
Source: Gene Ontology annotations
Aspect: biological process
Evidence codes: ISO sequence orthology

Genes annotated directly (1):
- Npc1l1 (NPC1 like intracellular cholesterol transporter 1): involved in, ISO

Further genes annotated to more specific terms (12):
Arhgef10l, Armc5, Eif2a, Eif2ak3, Erlin1, Erlin2, Insig1, Insig2, LOC120102490, Scap, Srebf1, Srebf2

GO term: cellular response to sterol depletion
Any process that results in a change in state or activity of a cell (in terms of movement, secretion, enzyme production, gene expression, etc.) as a result of a stimulus indicating deprivation of sterols. Sterols are a group of steroids characterized by the presence of one or more hydroxyl groups and a hydrocarbon side-chain in the molecule.
Identifier: GO:0071501
Synonyms: cellular sterol depletion response
Parent terms: is a response to sterol depletion; is a cellular response to stress
Child terms with annotated genes: SREBP signaling pathway (12)
